lymphedema
Homo sapiens, Rat Genome Database disease ontology annotations

A lymphatic system disease that is characterized by the abnormal accumulation of lymph fluid in the body's tissues, leading to swelling.

Identifier: DOID:4977
Synonyms: early onset lymphedema; lymphatic edema; lymphedemas; lymphoedema; Nonne Milroy disease; Nonne Milroy lymphedema
Parent terms: is a lymphatic system disease
Child terms with annotated genes: yellow nail syndrome (1); hereditary lymphedema (20); microcephaly with or without chorioretinopathy, lymphedema, or mental retardation (1); Hennekam syndrome (3); ectodermal dysplasia and immunodeficiency 1 (1); hypotrichosis-lymphedema-telangiectasia syndrome (1); lymphedema-distichiasis syndrome (1); Aagenaes syndrome (1); Choanal Atresia and Lymphedema (1); Primary Lymphedema with Myelodysplasia (2)
Evidence codes: EXP inferred from experiment; IAGP association of genotype and phenotype; IEP expression pattern

Genes annotated directly (23):
- KMT2A (lysine methyltransferase 2A): IAGP from ClinVar PMID:25741868
- PGF (placental growth factor): IEP PMID:20889885
- COL11A1 (collagen type XI alpha 1 chain): IAGP from ClinVar PMID:23967202
- GATA2 (GATA binding protein 2): EXP from CTD PMID:21892158; IAGP from ClinVar PMID:16199547; IAGP from ClinVar PMID:20040766; 6 more
- UNC45A (unc-45 myosin chaperone A): IAGP from ClinVar PMID:25741868
- KCNA1 (potassium voltage-gated channel subfamily A member 1): IAGP from ClinVar PMID:23349320
- CELSR1 (cadherin EGF LAG seven-pass G-type receptor 1): IAGP from ClinVar PMID:25741868
- ADNP (activity dependent neuroprotector homeobox): IAGP from ClinVar PMID:28492532
- HGF (hepatocyte growth factor): IAGP from ClinVar PMID:25741868
- FAT4 (FAT atypical cadherin 4): IAGP from ClinVar
- FLT4 (fms related receptor tyrosine kinase 4): EXP from CTD; IAGP from ClinVar PMID:10835628; IAGP from ClinVar PMID:19002718; 2 more
- COL4A6 (collagen type IV alpha 6 chain): IAGP from ClinVar
- RIT1 (Ras like without CAAX 1): IAGP from ClinVar PMID:23791108
- FOXC2 (forkhead box C2): IAGP PMID:11371511; IAGP PMID:15523639; IAGP from ClinVar PMID:25741868
- ACTA2 (actin alpha 2, smooth muscle): IEP PMID:21510802
- ADAMTS3 (ADAM metallopeptidase with thrombospondin type 1 motif 3): IAGP from ClinVar PMID:30450763
- YPEL3 (yippee like 3): IAGP from ClinVar PMID:25741868
- GAB1 (GRB2 associated binding protein 1): IAGP from ClinVar
- KIF11 (kinesin family member 11): IAGP from ClinVar; IAGP from ClinVar PMID:25741868
- NF1 (neurofibromin 1): IAGP from ClinVar PMID:16944272
- MET (MET proto-oncogene, receptor tyrosine kinase): IAGP from ClinVar PMID:18564920; IAGP from ClinVar PMID:25741868
- DCHS1 (dachsous cadherin-related 1): IAGP from ClinVar PMID:25741868
- GJC2 (gap junction protein gamma 2): IAGP PMID:20537300; IAGP PMID:21266381

Further genes annotated to more specific terms (21):
TIE1 COL5A1 ANGPT2 GJA1 CALCRL ERG CCBE1 MDFIC TXNRD3 PIEZO1 EPHB4 SOX18 VEGFC TBX19 SOS1 IKBKG GHSR CREBBP THSD1 SENP7 PTPN14
